# Pronucleus

Organism: Homo sapiens
Source: Harmonizome dataset COMPARTMENTS Text-mining Protein Localization Evidence Scores 2025
Set type: cellular component
Association: protein-cellular component associations from automated text-mining of biomedical literature
Measurement: association by text-mining

The nucleus of either the ovum or the spermatozoon following fertilization. Thus, in the fertilized ovum, there are two pronuclei, one originating from the ovum, the other from the spermatozoon that brought about fertilization; they approach each other, but do not fuse until just before the first cleavage, when each pronucleus loses its membrane to release its contents. (Gene Ontology, GO_0045120)

Genes (1000):
PLCZ1, AMH, TET3, GNRH1, DPPA3, SLCO2A1, ZP3, FBF1, RHCG, POU5F1, GAPDH, H2BC21, TET1, H3-4, H3-5, H3-7, GDF9, TDG, DNMT1, NANOG, DNMT3A, PRSS27, WEE2, MYH6, SCN10A,
CDX2, SCN11A, TET2, ZP2, WBP2NL, DNMT3L, CDK1, PYDC1, IZUMO1, H2BC1, TLE6, SOX2, INS, ZFP57, ZSCAN4, H1-0, PXDN, SNRPN, DNMT3B, ZAR1, PXDNL, NPM2, LOX, BMP15, ISM1,
H2AC19, GLB1, H2AC20, NLRP5, ZP4, PTPRC, ADCY10, SCAI, SAGE1, IGF2, PHGDH, H2BC11, H2BC15, MYC, H2BW1, H2BW2, HPRT1, CTCF, H2BK1, H2BC12L, CNOT1, H2BC17, H2BC13, H2BC18, H2BC9,
H2BC14, H2BC26, H2BC3, H2BC4, H2BC5, H2BC12, TP53, POTEF, CAMK2A, OOEP, MYH14, PRM2, SCN8A, EGF, FBXO43, SETDB1, PADI6, CCNB1, UNC119, MEST, MAPK3, UHRF1, ASTL, H3C7, EHMT2,
ESR1, LIF, H1-8, CD4, PIWIL1, COPS2, H4C7, H4C15, SDHC, JTB, HTATIP2, RASGRF1, DPPA2, SOX9, H2AZ1, TUBB8, ITGAM, KHDC3L, PRL, ACR, SUV39H1, CBX1, RAG1, RBFOX3, KDM4D,
HBEGF, APP, DNTT, CHD1, SRY, DAZL, CASP3, CD8A, STRA8, PEG3, SUV39H2, PIWIL4, CTNNB1, PATL2, COL1A1, PEG10, BTG4, LMNB1, DLK1, GALK1, DDX4, PLK1, TGFB1, KLF4, AKT1,
IGF2R, TRIM28, DYNC1H1, LBR, MSTN, SYCP3, THY1, MECP2, KRT14, PTTG1, PTTG2, PCNA, IGF1, H2AX, NOBOX, SEBOX, SUN1, SFMBT2, SHH, PAX6, CENPA, CD19, AHCTF1, IL6, GFAP,
FSHR, AURKB, IFNG, ITGAX, FOXN1, FIGLA, TMEM95, AOC3, ZDBF2, GATA4, EZH2, LMNB2, ATRX, RAG2, LEP, DICER1, BMP4, TNF, DPY19L2, MMP1, NUMA1, HDAC1, SMARCA4, UBN1, COL2A1,
CCNB3, GRB10, NES, ZYG11A, TYR, EED, SPO11, CMKLR2, PRDM14, NNAT, CABIN1, KIT, DNAH8, DPPA4, GATA6, ATOH1, PLAGL1, PECAM1, NEUROG3, BCL2, H2AC1, LCK, FOS, SDHB, COL10A1,
IL1B, PGK1, TNP2, PRNP, SCGB1A1, IRAG2, MBD4, TBP, RTL1, ZNF445, EOMES, AICDA, KASH5, PHLDA2, SALL1, AMHR2, LOC102723407, ITPR1, KRT5, SOX17, DAXX, CCNL2, KITLG, GBX2, WDR20,
OLIG2, CYP19A1, SLC38A4, PGK2, KDM1A, NR1I2, ADAM2, LMNA, GATA3, H1-7, ESPL1, SPACA6, IL2RG, WEE1, APOE, UBTFL1, RPL10A, CDK2, GAD1, ZKSCAN7, ISL1, HDAC9, SPAG9, GCG, LIN28A,
BRCA1, MMUT, HGFAC, F9, CD44, HOXD13, AKAP4, TEAD4, MTOR, SLCO6A1, LSM14B, NLRP2, EMX1, GH1, NANOS2, FOXP3, IL2, REC8, XRCC1, TH, CALB1, RLIM, SPATA16, KDM4B, ACE2,
CALM3, PPARG, CDKN1C, PRKACG, HBB, CSN1S1, PRKACB, UBC, PTEN, APOBEC1, AIF1, SLC9C1, ESRRB, ZCCHC7, RUNX2, MEI1, TEK, PCNT, ZYG11B, LOC124905743, KCNQ1, VAV1, FGF4, HTN1, CALML6,
JADE1, HSPA1B, CALML3, CALML4, CCNA2, CALML5, LEF1, RAD51, LMBR1, KRT8, CDC20, KDM4A, NPPA, FCGR3B, IHH, TBX3, CD34, SFTPC, ADIPOQ, WNT1, WBP2, OTX2, YBX2, TFAM, OVGP1,
IL4, FGF8, TNP1, NOG, EQTN, ANXA5, FOXA2, PPIE, SRC, LEMD2, PAPOLB, PIWIL2, NLRP7, SMARCA5, PRDM9, PPARGC1A, PSG5, LHCGR, EPRS1, RHOD, TRDMT1, IZUMO1R, PTF1A, ECT2, SYCP1,
SST, DLX5, FBL, PHC3, RIC8B, STAT3, DDX3Y, MSX1, NKX2-2, TBL1X, LGALS4, CCND1, ASF1A, PIK3CA, ZFY, KDM1B, HAS2, CKM, NPM1, PVALB, FN1, CSF1, KDM5B, JUN, GATA2,
MASTL, ATM, BUB1B, GNAS, WT1, PAPOLA, KPNA7, POLGARF, NEUROD1, POMC, SOD1, CSF2, BDNF, ETF1, BGLAP, DUX4, ISM2, NDN, LOC102724023, CDC42, CHAF1A, CD68, REC114, LHX2, SIN3A,
PAX4, FGF10, CPAP, H1-6, SETD2, CETN1, FMR1, ENO2, KRT18, PDGFRA, CD2, CDA, FOXL2, SELL, ALPL, SP7, CSH2, CSH1, TEX36, PRDM1, ASF1B, EGFR, CPEB1, SOX10, PIK3CG,
CTRL, PAPOLG, CLPSL2, H3C13, PRSS37, SUN5, RAD21, FYN, YAP1, PIK3CB, CCNB2, CHEK1, DROSHA, NAP1L5, PRKDC, MT1E, PPP1R12C, FCGR2B, CLSTN1, LHX8, GADD45A, IL10, STPG3, CDKN2A, PARP1,
CEP135, MYOD1, CDC25B, FGF5, SMARCA2, FABP4, EMD, NPM3, CFTR, NUP98, PAX7, ZBTB16, HOXA10, CREB1, KDM3A, VIL1, SGCE, CCNA1, FUT4, CRH, GSK3B, NUP160, SMUG1, PDE6B, SIRT1,
SULT1A3, ASCL1, ZPBP, SALL4, CCL2, EP300, SLC32A1, GH2, CYCS, PLK4, PAX2, RNF2, CD69, FGFR2, MSX2, HOXD12, IL3, AURKA, KDM6B, COX8A, BUB1, BANF1, CTCFL, SLC17A6, PSEN1,
OXT, FGF9, TBR1, UCP1, PRMT5, ERBB2, GSTO2, TBX5, SYP, CD9, ITPR3, VSX2, CCL21, ID4, AKAP3, FGF13, SPESP1, LALBA, SOHLH1, CSF1R, FAH, CCN2, OMP, YY1, UBE3A,
CKB, MDFIC, SMC1B, HDAC2, MEF2C, HOXA13, CBX5, SULT1A4, TARDBP, ETV1, DMTF1, ID2, CKMT1B, ASCL2, DLX6, TK2, DNAH1, H2AB1, AREG, KDM6A, CNTN3, CDH5, CKMT2, PGR, GJA1,
RUNX1, ZAR1L, ZBED3, GFER, ALPP, CNOT6L, WNT4, FCGR2A, JAG2, PTHLH, HOXD11, LEPROT, MAGEL2, MAPT, HORMAD1, BMPR1A, SETD1A, MCTS2, CD3E, MC4R, IL17F, SLC22A14, ORC6, SLC67A1, BAX,
PPARA, RTL9, HAND2, SERPINA5, KMT2A, SLFNL1, TFRC, NPY, RPS6KA1, PPP1R9B, HSPA4, BMP7, OOSP1, QRSL1, DAZ1, HOXB1, PRG2, CNOT7, CALB2, DCST2, SOX3, EHMT1, TRIM24, PLCD1, DIO3,
EEF1A1, DNAJC5, CD46, SUZ12, SPAG4, NUP35, LHX9, CRISP1, PTCH1, PATE3, FGF17, PDE3A, LHX1, PMCH, CCND2, EGR2, FGF7, POLI, DPPA5, BUB3, RPS6KB1, RAB38, SMARCA1, GJA5, SOX8,
MEIS1, DCX, RPL19, KDM4E, CD24, FOXO3, BRCA2, SYNE1, IL7, FOXO1, UTF1, AXIN2, CNTLN, HOXD9, SYN1, H1-10, SH2D3C, CDC25C, RCC1, IL1A, GNAQ, LLGL1, BANF2, FGF18, FGF21,
BCL2L1, NR3C1, SOX1, SMC3, KDR, TMEM207, FGFR3, FGF6, KDM5D, NKX6-2, B2M, TOP2B, FGF3, ACTA1, AURKC, KCNU1, CYP11A1, CFAP43, SPINK1, NPHS2, PITX1, TRPV3, COL1A2, PAX3, GLI3,
SERPINA6, KCTD11, GDNF, SRSF1, DOT1L, CXCL10, TWNK, PPP1R1B, METTL23, MAFB, GAD2, IL13, PTCRA, NKX6-1, DMRT1, CATSPER1, ERVW-1, MAPK1, SMAD4, CXXC1, SPAM1, PLCG1, ORC4, STAT5B, FST,
GREM1, SCD, LYVE1, CD5, TLR4, MEIS2, NUP93, NPIPA8, APEX1, HIF1A, FLT3, NOTCH1, TGFA, CUX1, PIWIL3, NPRL2, TUT4, SDHA, CDPF1, UNCX, ZNF629, PDGFB, TOP2A, ZNF763, ZNF44,
ZNF501, ZNF436, NCAPD3, HIRA, PSMD5, FGF20, TBX4, EIF4ENIF1, CNTN2, INCENP, NNT, FURIN, SMAD2, ELF5, TFPI, LTF, KIF4A, BTC, RBPJ, FAM162B, PHOX2B, RPS21, GPT, INSR, MAF,
HSP90AA1, AGO2, DCST1, E2F1, HSP90AB1, H2AZ2, UTY, CALR3, CDKN1B, KMT5C, GLT6D1, LMX1B, KISS1, SMOC1, RBBP4, NKX2-1, ATP10A, TMC6, SOD2, MX1, GLI1, RPS27A, SHOX2, FGF16, GFI1,
SFI1, RBMY1F, SASS6, ZNF569, LYL1, ANKLE2, LGR5, CS, IL7R, NEUROG2, HENMT1, SDHAF2, IL15, SHBG, TNFSF11, FGF22, ACKR4, MFN2, PRAMEF11, HSPA1A, CNBD2, AXIN1, HCN4, AGRP, MYCN,
BNC1, SERPINA1, WAPL, NR4A1, FGFR1, UBN2, TGM6, OGG1, SSMEM1, PTN, CD55, PRRX1, SOST, CD59, WNT3A, ACTL9, STAT5A, FMN2, FOXJ1, MAEL, NR5A1, EMCN, TP53BP1, NEUROG1, ZSWIM8,
TFAP2C, PTK2B, APOB, PTGS2, BSPH1, TSSK6, CFAP44, FOXA1, ACP5, ARHGAP11B, ODF1, GSX2, ZSCAN5A, NTRK1, HSPA5, TPRX1, OLIG1, PIK3C3, DMD, ZNF322, MLH1, DLL1, PINK1, PRSS55, PRDM16,
IQCN, LHX5, REST, SYNE4, PARD3, GATA1, RABIF, ACTL7A, FABP2, GHRL, CAPZA3, CAMKMT, S100B, MTFP1, KPNA6, MAP2K1, ZNF354C, TUBB3, KNL1, POC1B, MYL2, WNT5A, TUBB2A, CRIPTO, MKRN3,
VCL, GHR, TDRD1, NFKB1, CR2, CASP8, LOXL2, LMO2, SLAMF1, IBSP, ACE, VMAC, RTL5, CALR, GHRH, SCARB1, DKK1, PNMA3, SLC9A1, KMT5B, RIPK2, RFX1, FETUB, NKX2-5, CUL2,
GLB1L3, UCHL1, STAG3, CAMK2G, TAF4, RHOA, PLEK, PLEK2, GPX3, DPRX, EN1, TCL1B, TG, MMP9, TERT, ERBB4, EPCAM, TBPL1, ETV5, UHRF2, PATE4, SPRTN, SYNE2, TBX20, CARM1,
H6PD, NUP205, CIMAP2, CANX, MINK1, NR0B1, PNLDC1, GRIN2B, CCR5, ELP4, IL5, USP6, NUP107, KAT2B, FBXO5, PAX5, GABBR2, TBX21, PGRMC1, TRIP13, HOXA11, CDH17, H2AB2, CTLA4, PRND,
UBE2A, FEV, PP2D1, RAN, KDM2B, TUBB4B, MEOX2, DGUOK, SUN2, OOSP2, OXTR, GLP1R, GPX5, KRT10, HHEX, CCL3, CAMK4, CIB4, LRIG3, SLBP, PPME1, FOXG1, PITX2, TGFB2, PTH1R

Link: http://amigo.geneontology.org/amigo/term/GO:0045120
